Organism: Homo sapiens
Source: Harmonizome dataset GeneRIF Biological Term Annotations
Set type: biological term
Association: gene-biological term associations from literature-supported statements describing functions of genes
Measurement: association by literature curation

Genes (13):
ABCB1, ABCC2, ABCC4, ABCG2, CYP2C8, NEWENTRY, SLCO1B1, SLCO1B3, UGT1A1, UGT1A3, UGT1A8, UGT1A9, UGT2B7

Gene list: glucuronide
